# internal peptidyl-lysine acetylation

Organism: Rattus norvegicus
Source: Gene Ontology annotations
Aspect: biological process
Evidence codes: ISS sequence or structural similarity

The addition of an acetyl group to a non-terminal lysine residue in a protein.

Genes annotated directly (2):
- Bag6 (BAG cochaperone 6): involved in, ISS
- Kat7 (lysine acetyltransferase 7): involved in, ISS

Further genes annotated to more specific terms (2):
- Atat1 (alpha tubulin acetyltransferase 1)
- Nat8 (N-acetyltransferase 8)

Identifier: GO:0018393
Parent terms: is a internal protein amino acid acetylation; is a peptidyl-lysine acetylation
Child terms with annotated genes: peptidyl-lysine N6-acetylation (1); alpha-tubulin acetylation (1)
